Organism: Xenopus laevis
Source: Alliance of Genome Resources disease annotations
Evidence codes: IEA electronic annotation

Associated genes (15):
- serpine1.S (serpin peptidase inhibitor, clade E (nexin, plasminogen activator inhibitor type 1), member 1 S homeolog): marker via orthology, IEA based on SERPINE1 (Hsa)
- il6.S (interleukin 6 S homeolog): marker via orthology, IEA based on IL6 (Hsa)
- il6.L (interleukin 6 L homeolog): marker via orthology, IEA based on IL6 (Hsa)
- rpia.L (ribose 5-phosphate isomerase A L homeolog): implicated via orthology, IEA based on RPIA (Hsa)
- sod3.L (superoxide dismutase 3 L homeolog): implicated via orthology, IEA based on SOD3 (Hsa)
- sod2.L (superoxide dismutase 2 L homeolog): implicated via orthology, IEA based on SOD2 (Hsa)
- dmxl2.S (Dmx-like 2 S homeolog): implicated via orthology, IEA based on DMXL2 (Hsa)
- apoa4.S (apolipoprotein A4 S homeolog): marker via orthology, IEA based on APOA4 (Hsa)
- sod3.S (superoxide dismutase 3 S homeolog): implicated via orthology, IEA based on SOD3 (Hsa)
- ttr.S (transthyretin S homeolog): implicated via orthology, IEA based on TTR (Hsa)
- sod2.S (superoxide dismutase 2 S homeolog): implicated via orthology, IEA based on SOD2 (Hsa)
- dmxl2.L (Dmx-like 2 L homeolog): implicated via orthology, IEA based on DMXL2 (Hsa)
- serpine1.L (serpin peptidase inhibitor, clade E (nexin, plasminogen activator inhibitor type 1), member 1 L homeolog): marker via orthology, IEA based on SERPINE1 (Hsa)
- apoa4.L (apolipoprotein A4 L homeolog): marker via orthology, IEA based on APOA4 (Hsa)
- ttr.L (transthyretin L homeolog): implicated via orthology, IEA based on TTR (Hsa)

Further genes annotated to more specific terms (53):
- abca1.L (ATP binding cassette subfamily A member 1 L homeolog)
- abca1.S (ATP binding cassette subfamily A member 1 S homeolog)
- abhd12.L (abhydrolase domain containing 12 L homeolog)
- abhd12.S (abhydrolase domain containing 12 S homeolog)
- acox1.L (acyl-CoA oxidase 1, palmitoyl L homeolog)
- acox1.S (acyl-CoA oxidase 1, palmitoyl S homeolog)
- atl1.L (atlastin GTPase 1 L homeolog)
- atl1.S (atlastin GTPase 1 S homeolog)
- atl3.L (atlastin GTPase 3 L homeolog)
- cct5.S (chaperonin containing TCP1 subunit 5 S homeolog)
- ctsb.L (cathepsin B L homeolog)
- ctsb.S (cathepsin B S homeolog)
- dhh.L (desert hedgehog L homeolog)
- dhh.S (desert hedgehog S homeolog)
- dnmt1.L (DNA methyltransferase 1 L homeolog)
- dnmt1.S (DNA methyltransferase 1 S homeolog)
- dst.L (dystonin L homeolog)
- dst.S (dystonin S homeolog)
- elp1.S (elongator acetyltransferase complex subunit 1S homeolog)
- gdnf.L (glial cell derived neurotrophic factor L homeolog)
- gdnf.S (glial cell derived neurotrophic factor S homeolog)
- hcrt.L (hypocretin (orexin) neuropeptide precursor L homeolog)
- hcrt.S (hypocretin (orexin) neuropeptide precursor S homeolog)
- kif1a.L (kinesin family member 1A L homeolog)
- kif1a.S (kinesin family member 1A S homeolog)
- mmp9.2.L (matrix metallopeptidase 9 gene 2 L homeolog)
- mmp9.2.S (matrix metallopeptidase 9 gene 2 S homeolog)
- mmp9.S (matrix metallopeptidase 9 gene 1 S homeolog)
- ndc1.L (NDC1 transmembrane nucleoporin L homeolog)
- ndc1.S (NDC1 transmembrane nucleoporin S homeolog)
- ngf.L (nerve growth factor L homeolog)
- ngf.S (nerve growth factor S homeolog)
- ntrk1.L (neurotrophic receptor tyrosine kinase 1 L homeolog)
- ntrk1.S (neurotrophic receptor tyrosine kinase 1 S homeolog)
- pmp22.L (peripheral myelin protein 22 L homeolog)
- pmp22.S (peripheral myelin protein 22 S homeolog)
- polg2.L (polymerase (DNA directed), gamma 2, accessory subunit L homeolog)
- polg2.S (polymerase (DNA directed), gamma 2, accessory subunit S homeolog)
- prdm12.L (PR domain containing 12 L homeolog)
- prdm12.S (PR domain containing 12 S homeolog)
- retreg1.L (reticulophagy regulator 1 L homeolog)
- retreg1.S (reticulophagy regulator 1 S homeolog)
- rfc1.L (replication factor C subunit 1 L homeolog)
- sox10.L (SRY-box 10 L homeolog)
- sox10.S (SRY-box 10 S homeolog)
- sptlc1.L (serine palmitoyltransferase, long chain base subunit 1 L homeolog)
- sptlc2.L (serine palmitoyltransferase, long chain base subunit 2 L homeolog)
- sptlc2.S (serine palmitoyltransferase, long chain base subunit 2 S homeolog)
- tecpr2.L (tectonin beta-propeller repeat containing 2 L homeolog)
- wnk1.L (WNK lysine deficient protein kinase 1 L homeolog)
- wnk1.S (WNK lysine deficient protein kinase 1 S homeolog)
- zfhx2.L (zinc finger homeobox 2 L homeolog)
- zfhx2.S (zinc finger homeobox 2 S homeolog)

Disease: polyneuropathy
A peripheral system disease that is characterized by damage affecting peripheral nerves (peripheral neuropathy) in roughly the same areas on both sides of the body, featuring weakness, numbness, pins-and-needles, and burning pain.
Identifier: DOID:1389
Synonyms: acquired polyneuropathies; acquired polyneuropathy; Familial Polyneuropathies; Familial Polyneuropathy; inherited polyneuropathy; motor polyneuropathies
Parent terms: is a peripheral nervous system disease
Child terms with annotated genes: hereditary sensory and autonomic neuropathy (28); 46,XY gonadal dysgenesis with minifascicular neuropathy (2); mitochondrial DNA depletion syndrome 16B (2); neurodevelopmental disorder with achalasia, polyneuropathy, and alacrima (2); PHARC syndrome (2); PCWH syndrome (2); Tangier disease (2); polyradiculoneuropathy (13); demyelinating polyneuropathy (5)
